Organism: Homo sapiens
Source: Enrichr library Rare Diseases AutoRIF ARCHS4 Predictions
Set type: genes associated with a disease
Resource: https://amp.pharm.mssm.edu/geneshot/

Genes (200):
AADAC, ACAA2, ACADS, ACAT1, ACOX2, ACY1, ADH1C, ADI1, AGL, AGXT, AHCY, AIFM1, AK2, AKR7A3, ALAS1, ALDH3A2, ALDH4A1, ALDOA, ALDOB, AOX1, APEH, APOC1, APOC3, APOE, ASL,
ATP5F1A, ATP5F1B, ATP5F1C, ATP5MC1, ATP5PB, AURKAIP1, AVPR1A, BLVRB, C1QBP, C4B, C7, CBR1, CCT3, CCT5, CCT7, CDC45, CES2, CHCHD2, CLRN3, CMBL, COQ8A, COQ9, CRAT, CYC1, CYCS,
CYP11A1, CYP11B1, CYP17A1, CYP21A2, CYP2C18, CYP2J2, CYP4F2, DCXR, DDT, DHRS11, ECHS1, ECI2, EIF3I, ENTPD5, EPHX1, EPHX2, EPRS1, ESRRA, ETFA, FDX1, FDXR, GAMT, GART, GATA6, GBA3,
GCAT, GHITM, GJB1, GLO1, GOT1, GOT2, GPS1, GPT, GRHPR, HADHB, HAX1, HDHD3, HIGD1A, HJV, HMBS, HMGCS2, HPR, HPX, HSD17B6, HSD3B2, HSPA9, HSPD1, ISOC2, KHK, LDHD,
LONP1, MDH2, MPC2, MRPL12, MRPL14, MRPL24, MRPL37, MTARC2, MTHFD1, MTTP, NAT2, NAXE, NDUFAB1, NDUFB9, NDUFV1, NME1, NME2, NR1H4, NR1I2, NR5A1, PA2G4, PACSIN3, PARK7, PCBD1, PCCB,
PCK2, PDHA1, PEPD, PGM1, PHB1, PHKA1, PHYH, PKLR, PLA2G12B, PLG, POLD2, POLR2E, PON1, POR, PPIA, PRAP1, PRDX1, PRDX3, PRDX4, PRDX6, PSMA5, PSMD8, PSMG1, PTPRH, RAN,
RARRES2, REEP6, RGN, RIDA, RUVBL2, SCARB1, SDHA, SDHB, SDHD, SEC13, SELENOP, SERPINC1, SH3BGR, SHMT1, SLC22A7, SLC25A1, SLC25A10, SLC25A11, SLC25A5, SLC29A2, SLC2A2, SLC38A3, SLC39A5, SLC40A1, SORD,
STAR, STOML2, SUCLG2, SULT2A1, TECR, TFR2, TMEM161A, TMEM52, TMEM82, TNNT1, TNXA, TRAP1, TST, TUFM, UBAC1, UGT2B7, UQCRC1, UQCRC2, UQCRFS1, UQCRH, UROD, VDAC1, VDAC2, VTN, YIF1A

Set: Glutamine deficiency congenital
